# absent hippocampus CA3 region

Organism: Mus musculus
Source: Mouse Genome Informatics, Mammalian Phenotype annotations of single-gene genotypes

missing the CA3 region of the hippocampus

Genes whose perturbation gives this phenotype (1):
- Nfib (nuclear factor I/B): Nfib<tm1Rmg>/Nfib<tm1Rmg> PMID:15632069

Identifier: MP:0008268
Synonyms: absent CA3 field morphology; absent CA3 field of Ammon's horn; absent Cornu Ammonis 3; absent field CA3 of hippocampus
Parent terms: is a abnormal hippocampus CA3 region morphology
